Set: Campylobacter Infections
Species: Homo sapiens
Database: Harmonizome dataset HuGE Navigator Gene-Phenotype Associations
Set type: phenotype
Association: gene-phenotype associations by automated GWAS curation
Measurement: genetic association by text-mining

Genes (14):
- IFNG (interferon gamma)
- IL1B (interleukin 1 beta)
- CD1E (CD1e molecule)
- IL18 (interleukin 18)
- VDR (vitamin D receptor)
- CD1D (CD1d molecule)
- JUN (Jun proto-oncogene, AP-1 transcription factor subunit)
- TNFRSF11B (TNF receptor superfamily member 11b)
- CD1A (CD1a molecule)
- TLR4 (toll like receptor 4)
- SLC11A1 (solute carrier family 11 member 1)
- CXCL8 (C-X-C motif chemokine ligand 8)
- STAT1 (signal transducer and activator of transcription 1)
- CD14 (CD14 molecule)
